Organism: Homo sapiens
Source: ChEA3 tissue library, cervix
Content: genes co-expressed with the factor in samples of this tissue

Co-expressed genes (300):
COXFA4L3, SLC16A10, CD86, EREG, CD53, SAMSN1, SELENOK, RGS2, PLAUR, PDCL3, CARD16, RP11-231P20.2, COQ10B, APOBEC3A, CYRIA, HMGCL, CTSS, ZNF665, MEFV, HLA-F, HLA-DRA, CLEC4E, SERPINB9, GTF2H5, MMP12,
RPL3P4, SLC9A4, FCGR2B, MS4A7, LYZ, GK, CYTIP, EVI2A, LILRB2, SIGLEC15, RENBP, FPR3, MS4A4A, MS4A6A, GPR183, SDS, GLRX, STMP1, LCP1, LAMTOR3, CD28, FCAR, CD48, FBXO6, DNAJC15,
PIK3R5, HLA-DMA, NR1I3, PTCHD1, SLC4A8, RGS1, LIMS1, COMMD6, IQGAP2, CASP1, IFI30, CD69, TYROBP, IFNGR1, UBE2B, PTPRC, LILRA1, BATF, LY86, LPXN, SRGN, C18orf32, EIF1B, HAVCR2, GPR84,
SERPINA1, C1orf162, CLEC4A, IGSF6, LITAF, CD58, LY96, TREM1, COX17, AIF1, B2M, CD300E, CCNH, CTB-63M22.1, ATP5PF, NAMPTP1, SEC61B, ASAH1, NLRP3, NMI, CLEC4D, RGS18, ARHGAP15, RNASE6, FCGR3A,
RUNX3, PILRA, GPR132, INGX, ITGAX, DYNLT1, SEM1, AQP9, CALCRL, TPMT, SRP19, GIMAP2, BCL2L15, PNPLA8, CCL18, Z97634.3, CSF1R, SPINK9, FERMT3, HLA-DPB1, CCDC152, STAT4, LILRA3, MRPL33, FPR1,
RP11-691N7.6, NFKBID, DAPP1, BCL2A1, SCAPER, ATG3, CWC25, FCER1G, NPC2, SDCBP, AC090498.1, BIN2, AC017079.4, BMPR1B, MPP1, NPL, USP8, LPAR4, ARHGAP25, CLEC7A, HCST, HSCB, LAIR1, PIK3AP1, RPL21P11,
TASL, TMEM71, NEUROD2, KMO, GMFG, VPS29, RALYL, RP11-382D8.5, RP1L1, HCK, ATAD3C, CMTM7, HLA-DMB, ADGRE3, C3AR1, RNF13, CTC-539A10.7, ZNF396, ST8SIA4, CPVL, ODAPH, ARSK, TMEM35B, ARHGDIB, EVI2B,
N4BP2L1, IL2RA, ATP5MG, SINHCAFP3, FGL2, SLC7A7, THEMIS2, ALOX5AP, RPL24P8, CFP, CASP4, FAM193A, TNFAIP6, PTPRE, CKLF-CMTM1, HLA-DRB1, PLEK, CLEC12A, SPIB, MTND1P23, TNFSF13B, BIRC3, CKLF, LMNTD1, IL7R,
RPL34, KCNJ2, ANKRD44, NCF2, ZNF90, IL1B, SS18L2, HCLS1, RASGRP4, AGBL4, IL1RN, AC069542.1, AOAH, ADA2, SLAMF1, ACSL1, ADAMDEC1, TNFRSF1B, MYL12A, RPL3P12, C9orf72, RPL34P26, RABGEF1, CLEC2B, POMP,
CD1E, TLR1, PKIB, MPHOSPH6, AMZ2P1, RPL3P7, CCRL2, TMBIM4, HLA-DRB3, ADAM28, LGALS2, IL10, G0S2, RP11-346I3.2, ZPR1, AL513523.1, AL513523.2, AL592183.1, MILR1, CLEC5A, MRPL57, OLR1, UBE2W, RPL36A-HNRNPH2, LCMT2,
RP11-864N7.2, ELOC, RBX1, FPR2, RPS18P13, CLIC2, LAMTOR5, NDUFA6, GPR65, PSTPIP2, CXCL5, HLA-DPA1, RNF181, EMC3, FCN1, RP5-859M6.1, MRC1, GIPR, DNTTIP2, NOL7, APOBEC3D, CTB-167G5.6, EYA3, SDF2, MAFF,
LIPT1, RP1-181J22.1, MSR1, CSTA, NSRP1, RP11-771F20.1, CPPED1, DNAAF1, C3orf70, CHURC1-FNTB, EIF4EBP3, CABP7, WDR31, GBP5, CNBD2, RPL36AL, RAMAC, TANK, CXCL14, TNIP3, SDHD, RP11-466F5.3, ISG20, ENTPD1, CYP4F8

Transcription factor: CREM (cAMP responsive element modulator)
